# Syndactyly of the toes

Organism: Homo sapiens
Source: Enrichr library DisGeNET
Set type: genes associated with a disease
Resource: https://www.disgenet.org

Genes (64):
FGFR2, GLI3, PIK3CA, COL7A1, FBLN1, RAD21, KIF7, LRP4, LMBR1, APC, KMT2A, GJA1, AKTIP, TBR1, B3GLCT, RIPK4, FRAS1, SC5D, GPC3, FLII, TCTN3, CD96, PHGDH, ATP6V1B2, SETD5,
GPC4, NECTIN1, WNT7A, KCNJ2, TBX15, SF3B4, SHH, NIPBL, SMC1A, BMP4, FGFR1, MEGF8, NOG, HDAC8, CUP2Q35, WNT10B, FIG4, EFNB1, TP63, HDAC4, FLI1, IRF6, RAB23, RAI1, SIN3A,
CCNQ, GRIP1, DEAF1, CPLANE1, SMC3, FLNA, IQSEC2, FREM2, TWIST1, HOXD13, PORCN, SMOC1, SMO, ARHGAP31
